Organism: Rattus norvegicus
Source: Gene Ontology annotations
Aspect: biological process
Evidence codes: ISO sequence orthology

Genes annotated directly (1):
- Nodal (nodal growth differentiation factor): acts upstream of or within, ISO

Further genes annotated to more specific terms (2):
- Msx1 (msh homeobox 1)
- Hes1 (hes family bHLH transcription factor 1)

GO term: inhibition of neuroepithelial cell differentiation
Any process that prevents the activation of neuroepithelial cell differentiation. Neuroepithelial cell differentiation is the process in which epiblast cells acquire specialized features of neuroepithelial cells.
Identifier: GO:0002085
Parent terms: is a regulation of anatomical structure morphogenesis; is a negative regulation of epithelial cell differentiation; is a regulation of embryonic development; is a regulation of timing of cell differentiation
Regulates: negatively regulates neuroepithelial cell differentiation
Child terms with annotated genes: negative regulation of stomach neuroendocrine cell differentiation (1); negative regulation of odontoblast differentiation (1)
